Organism: Homo sapiens
Source: miEAA, miRTarBase mature

microRNAs (28):
- hsa-miR-4751
- hsa-miR-4728-5p
- hsa-miR-6779-5p
- hsa-miR-20a-5p
- hsa-miR-6780a-5p
- hsa-miR-3192-5p
- hsa-miR-3689c
- hsa-miR-6825-5p
- hsa-miR-5089-3p
- hsa-miR-7106-5p
- hsa-miR-6887-5p
- hsa-miR-6795-5p
- hsa-miR-3689b-3p
- hsa-miR-6883-5p
- hsa-miR-6799-5p
- hsa-miR-6757-3p
- hsa-miR-6885-3p
- hsa-miR-7154-3p
- hsa-miR-3689a-3p
- hsa-miR-7111-5p
- hsa-miR-149-3p
- hsa-miR-6785-5p
- hsa-miR-6870-5p
- hsa-miR-30b-3p
- hsa-miR-1229-3p
- hsa-miR-1273h-5p
- hsa-miR-4723-5p
- hsa-miR-5698

microRNA set: PHC1
